Phenotype: inviable after spore germination, single or double cell division, arrest with aseptate mononucleate cell
Species: Schizosaccharomyces pombe
Database: PomBase single-locus phenotype annotations
Description: A phenotype in which a spore germinates to produce a cell of normal morphology that undergoes one or two rounds of cell division, and all cells produced arrest the cell cycle with one nucleus and no septum, and then die.
Identifier: FYPO:0003764
Synonyms: inviable following spore germination, single or double cell division, arrest with aseptate mononucleate cell; inviable germinated spore, single or double cell division, arrest with aseptate mononucleate cell; lethal after spore germination, single or double cell division, arrest with aseptate mononucleate cell
Parent terms: is a inviable after spore germination, single or double cell division, arrest with single nucleus; is a inviable aseptate mononucleate vegetative cell

Genes whose perturbation gives this phenotype (1):
- cut2 (securin cut2): cut2delta (deletion, microscopy) PMID:8978688
